# pseudouridine synthase activity

Organism: Candida albicans SC5314
Source: Gene Ontology annotations
Aspect: molecular function
Evidence codes: IBA biological aspect of ancestor; IEA electronic annotation

Catalysis of the reaction: a uridine in RNA = a pseudouridine in RNA. Conversion of uridine in an RNA molecule to pseudouridine by rotation of the C1'-N-1 glycosidic bond of uridine in RNA to a C1'-C5.

Genes annotated directly (2):
- CAALFM_C107570CA (uncharacterized protein): enables, IEA; IBA
- CAALFM_C406950WA (pseudouridine synthase): enables, IEA; IBA

Genes annotated directly: enables, IBA (4):
- CAALFM_C110620WA (pseudouridine synthase)
- PUS4 (pseudouridine synthase)
- PUS7 (pseudouridine synthase)
- RIB2

Further genes annotated to more specific terms (2):
CAALFM_C501610WA CAALFM_C602350CA

Identifier: GO:0009982
Parent terms: is a intramolecular transferase activity
Child terms with annotated genes: tRNA pseudouridine synthase activity (2)
